GO term: pharyngeal system development
Species: Rattus norvegicus
Database: Gene Ontology annotations
Description: The process whose specific outcome is the progression of the pharyngeal system over time, from its formation to the mature structure. The pharyngeal system is a transient embryonic complex that is specific to vertebrates. It comprises the pharyngeal arches, bulges of tissues of mesoderm and neural crest derivation through which pass nerves and pharyngeal arch arteries. The arches are separated internally by pharyngeal pouches, evaginations of foregut endoderm, and externally by pharyngeal clefts, invaginations of surface ectoderm. The development of the system ends when the structure it contributes to are forming: the thymus, thyroid, parathyroids, maxilla, mandible, aortic arch, cardiac outflow tract, external and middle ear.
Identifier: GO:0060037
Parent terms: is a system development; is a animal gross anatomical part developmental process; part of chordate embryonic development
Child terms with annotated genes: pharyngeal arch artery morphogenesis (13)
Aspect: biological process
Evidence codes: IEA electronic annotation; ISO sequence orthology

Genes annotated directly (3):
- Tbx1 (T-box transcription factor 1): acts upstream of or within, ISO | involved in, ISO
- Nkx2-6 (NK2 homeobox 6): acts upstream of or within, ISO | involved in, ISO
- Six1 (SIX homeobox 1): acts upstream of or within, ISO | involved in, IEA; ISO

Genes annotated directly: involved in, ISO (6):
Gata3 Hoxa2 Nkx3-1 Ptch1 Ripply3 Six4

Genes annotated directly: involved in, IEA; ISO (6):
Foxi3, Bmp5, Plxna2, Tbx2, Bmp7, Isl1

Genes annotated directly: acts upstream of or within, ISO (6):
- Acvr1 (activin A receptor type 1)
- Ece1 (endothelin converting enzyme 1)
- Eya1 (EYA transcriptional coactivator and phosphatase 1)
- Fgf8 (fibroblast growth factor 8)
- Nkx2-5 (NK2 homeobox 5)
- Tgfbr1 (transforming growth factor, beta receptor 1)

Further genes annotated to more specific terms (13):
- Nog (noggin)
- Adgrf5 (adhesion G protein-coupled receptor F5)
- Smarca4 (SWI/SNF related BAF chromatin remodeling complex subunit ATPase 4)
- Folr1 (folate receptor alpha)
- Bmp4 (bone morphogenetic protein 4)
- Hes1 (hes family bHLH transcription factor 1)
- Ednra (endothelin receptor type A)
- Tgfb2 (transforming growth factor, beta 2)
- Bmpr2 (bone morphogenetic protein receptor type 2)
- Adgrf4 (adhesion G protein-coupled receptor F4)
- Bmpr1a (bone morphogenetic protein receptor type 1A)
- Megf8 (multiple EGF-like-domains 8)
- Edn1 (endothelin 1)
